Gene set: MP:0003222 increased cardiomyocyte apoptosis
Species: Mus musculus
Database: Enrichr library MGI Mammalian Phenotype 2017
Set type: genes associated with a phenotype

Genes (32):
- Sos1 (SOS Ras/Rac guanine nucleotide exchange factor 1)
- Hdac2 (histone deacetylase 2)
- Nol3 (nucleolar protein 3 (apoptosis repressor with CARD domain))
- Ivns1abp (influenza virus NS1A binding protein)
- Slc8a1 (solute carrier family 8 (sodium/calcium exchanger), member 1)
- Cxadr (coxsackie virus and adenovirus receptor)
- Ube4b (ubiquitination factor E4B)
- Inpp5f (inositol polyphosphate-5-phosphatase F)
- Hmox1 (heme oxygenase 1)
- Bag3 (BCL2-associated athanogene 3)
- Mapk8 (mitogen-activated protein kinase 8)
- Tcap (titin-cap)
- Casp3 (caspase 3)
- Uvrag (UV radiation resistance associated gene)
- Rasa1 (RAS p21 protein activator 1)
- Xirp2 (xin actin-binding repeat containing 2)
- Adm (adrenomedullin)
- Sod2 (superoxide dismutase 2, mitochondrial)
- Calcrl (calcitonin receptor-like)
- Sirt7 (sirtuin 7)
- Kifap3 (kinesin-associated protein 3)
- Chd7 (chromodomain helicase DNA binding protein 7)
- Mapk1 (mitogen-activated protein kinase 1)
- Actc1 (actin, alpha, cardiac muscle 1)
- Calr (calreticulin)
- Map3k1 (mitogen-activated protein kinase kinase kinase 1)
- Ywhaq (tyrosine 3-monooxygenase/tryptophan 5-monooxygenase activation protein theta)
- Aifm1 (apoptosis-inducing factor, mitochondrion-associated 1)
- Trim54 (tripartite motif-containing 54)
- Stat1 (signal transducer and activator of transcription 1)
- Fgf2 (fibroblast growth factor 2)
- Casp8 (caspase 8)
